# THRAP3

Organism: Homo sapiens
Source: Enrichr library huMAP
Set type: proteins that physically interact with the named protein or belong to its complex
Resource: http://proteincomplexes.org/

Genes (12):
- PNN (pinin, desmosome associated protein)
- SRSF6 (serine and arginine rich splicing factor 6)
- SRSF7 (serine and arginine rich splicing factor 7)
- PPIG (peptidylprolyl isomerase G)
- SRSF11 (serine and arginine rich splicing factor 11)
- ACIN1 (apoptotic chromatin condensation inducer 1)
- SRRM2 (serine/arginine repetitive matrix 2)
- LUC7L (LUC7 like)
- SRSF3 (serine and arginine rich splicing factor 3)
- LUC7L3 (LUC7 like 3 pre-mRNA splicing factor)
- SRSF4 (serine and arginine rich splicing factor 4)
- RBM39 (RNA binding motif protein 39)
